Organism: Homo sapiens
Source: Enrichr library Rummagene transcription factors
Set type: gene sets mined from supplementary tables of open-access papers
Resource: https://rummagene.com/

Genes (264):
ABCC6, ABTB3, ACACB, ACOX2, ACP3, ADGRG7, ADPRH, ADRB2, AGMAT, AGT, AHRR, AIF1L, ALDH2, ALDH5A1, ALOX5AP, AMT, ANG, ANKRA2, ANKRD1, ANKRD29, AOC1, APOBEC3B, APOBEC3D, APOBEC3F, APOBEC3G,
APOBEC3H, ARHGDIB, ATP10B, ATP6V1B1, AXL, B2M, B4GALT4, BBOF1, BEAN1, BMP2, C1QTNF12, C3, C4BPA, CALCOCO2, CAST, CCDC69, CD14, CD74, CD99, CDCA7, CDH3, CDHR4, CDX1, CEBPA, CEMIP,
CFD, CGNL1, CHST13, CHST4, CKB, CKM, CKMT1A, CKMT1B, CLDN11, CLIC3, CLIC5, CLU, CPVL, CTSL, CTSV, CXCL11, CYP24A1, CYP27A1, CYP2S1, DBP, DDC, DEFB1, DEPTOR, DHX58, ECI2,
EEPD1, ENPP5, EPAS1, EPHB2, EPHX2, EPSTI1, ERP27, EVA1C, EVL, FAM3D, FBLN7, FCAMR, FCGRT, FCMR, FGFBP1, FGFR3, FLRT3, FNDC4, FOLR1, FUT2, FUT2BP, G0S2, GALNT10, GAMT, GAS6,
GCKR, GDPD5, GLRX, GNA14, GPR15LG, GPX8, H2AC4, H2AC8, HEPH, HMGN3, HPGD, IDH1, IFI35, IFIT1, IFIT1B, IFIT3, IGFBP4, IGFL2, IGFL3, IGFL4, IHH, IL18R1, IL1R1, IL1R2, IL20RA,
IL20RB, IL6ST, IRF8, ISYNA1, IYD, JDP2, KCNMB4, KLF4, LAMA3, LAMC2, LEFTY1, LGALS3, LIPG, LMCD1, LPAR6, LTBP1, LUM, MAGED2, MDK, MMP24, MPP1, MPZL2, MR1, MTSS1, MX1,
MX2, NAAA, NAV2, NDNF, NEDD9, NEURL3, NFE2, NHERF4, NME4, NPNT, NT5E, NTN4, NUPR1, OVGP1, P3H2, PAQR8, PARM1, PDE5A, PDLIM1, PDZK1IP1, PHF11, PHGDH, PHGR1, PIGR, PKIG,
PLAC8, PLAU, PLBD1, PLEKHA4, PLEKHF1, PLPP3, PLSCR1, PLSCR4, PML, PON3, PPP1R14D, PRCP, PRKACB, PRM2, PROS1, PRSS1, PRSS2, PRSS3, PRSS36, PRSS3P2, PRXL2A, PSMB8, RARRES1, RARRES2, RBP2,
RCBTB2, RETREG1, RHOU, RIIAD1, RNASE1, RNASE4, RORC, S100A9, SERPINA3, SERPINE1, SGSH, SLC15A3, SLC16A4, SLC2A12, SLC2A13, SLC39A5, SLC51B, SLCO2B1, SLPI, SMPDL3A, SNTB1, SOCS1, SORBS2, SORL1, SOWAHA,
SPEF2, SPINK5, SPTLC3, SQOR, SRPK3, ST3GAL5, ST6GAL1, ST6GALNAC1, SUSD1, SYNPO, SYT12, TACSTD2, TAPBPL, TBXAS1, TCEA3, TCEAL1, TEX11, THNSL2, TINAG, TMSB4X, TNFAIP3, TNFRSF18, TNFSF15, TNS3, TPD52L1,
TRIP6, TSC22D1, UBA7, UBASH3B, UGT2A3, UNC93A, UPK3A, VAV1, WFDC2, WNT11, YBX2, ZCCHC24, ZG16B, ZNF362

Gene set: PMC8582123-13073 2021 996 MOESM4 ESM.xlsx-SATB1-HIT SATB1
Study: PMC8582123
